chromatin organization
Schizosaccharomyces pombe, Gene Ontology annotations

The assembly or remodeling of chromatin composed of DNA complexed with histones, other associated proteins, and sometimes RNA.

Identifier: GO:0006325
Synonyms: chromatin organisation; establishment of chromatin architecture; establishment or maintenance of chromatin architecture
Parent terms: is a cellular component organization
Child terms with annotated genes: nucleosome assembly (14); DNA replication-dependent chromatin assembly (15); chromatin remodeling (239); CENP-A containing chromatin assembly (31); heterochromatin organization (89); chromatin looping (14); nucleolar chromatin organization (8)
Aspect: biological process
Evidence codes: EXP inferred from experiment; IBA biological aspect of ancestor; IEA electronic annotation; IGI genetic interaction; IMP mutant phenotype; IPI physical interaction; NAS non-traceable author statement

Genes annotated directly (23):
- rhp6 (ubiquitin-conjugating enzyme E2 2): involved in, IMP PMID:9710635
- clr3 (class 2 histone deacetylase Clr3): involved in, IMP PMID:19111658
- pht1 (histone H2A.Z-like protein Pht1): involved in, IMP PMID:24957674
- set7 (histone lysine methyltransferase Set7): involved in, EXP PMID:30773398
- pcf1 (histone H3-H4 chaperone, CAF assembly factor (CAF-1) complex subunit A Pcf1): involved in, NAS PMID:38376141
- swi6 (heterochromatin (HP1) family chromodomain protein Swi6): involved in, IMP PMID:19111658; IMP PMID:9710635
- mit1 (SHREC complex ATP-dependent chromatin remodeller Mit1): involved in, IMP PMID:19111658; IEA
- top2 (DNA topoisomerase II): involved in, IGI with top1 PMID:6090122
- spt16 (histone H2A-H2B chaperone, FACT complex subunit Spt16): involved in, EXP PMID:23028377
- pcf2 (CAF assembly factor complex subunit B Pcf2): involved in, NAS PMID:38376141
- clr2 (SHREC complex subunit Clr2): involved in, IMP PMID:19111658
- htb1 (histone H2B Htb1): involved in, IBA; IEA
- cdc20 (DNA polymerase epsilon catalytic subunit Cdc20): involved in, IMP PMID:21725325
- asf1 (histone H3-H4 chaperone Asf1): involved in, IMP PMID:22291963; IEA
- cut14 (condensin complex SMC subunit Smc2): involved in, IMP (happens during mitotic interphase) PMID:33153481
- ada2 (SAGA complex subunit Ada2): involved in, IMP PMID:18199689
- clr1 (SHREC complex intermodule linker subunit Clr1): involved in, IMP PMID:19111658
- pcf3 (CAF assembly factor complex subunit B Pcf3): involved in, NAS PMID:38376141
- xap5 (splicing factor, xap-5-like protein): involved in, IMP PMID:24957674; IBA
- hip3 (histone chaperone Hip3): involved in, IEA; IBA
- hip4 (histone H3.3-H4 chaperone, HIR complex subunit Hip4): involved in, IPI with hip1 PMID:20976105
- chp2 (heterochromatin (HP1) family chromodomain protein Chp2): involved in, IMP PMID:19111658
- hip1 (histone chaperone Hip1): involved in, IMP PMID:19620282; IMP PMID:25602522; IEA

Genes annotated directly: involved in, IEA (30):
cdc18 alp13 ani1 bdc1 crb2 rtt109 rad17 ani2 cbp1 spt5 cnp1 nse6 rpb1 uap2 brc1 spt8 rsc7 rif1 nbs1 sgo2 pds5 pin1 nse5 taf6 php5
cnp20 slm9 sgo1 rad4 hat1

Genes annotated directly: involved in, IBA (4):
- epl1 (NuA4 histone acetyltransferase core complex-Piccolo HAT module linker protein Epl1)
- png1 (chromatin modification-related protein)
- png2 (chromatin modification family protein Png2)
- prf1 (RNA polymerase II-associated Paf1 complex protein)

Complexes and other annotated entities (1):
- Chromatin assembly factor 1 complex: involved in, NAS PMID:38376141

Further genes annotated to more specific terms (242):
ers1, hht2, brl1, mis4, hht3, psc3, cph1, nrl1, rdp1, rsc58, fta3, sfc9, mug165, prp39, mis19, fta6, raf1, rtt106, cul4, shg1, mtl1, pst3, taf9, fta7, snf5,
ies2, brl2, rvb2, bdf1, phf2, dpb3, fta2, rmt1, set9, seb1, mis16, hst2, rhp16, fft2, rrp8, lid2, set5, ptf2, pcr1, sdc1, hhf1, mis6, snf21, ssr3, ash2,
swd1, swc3, sds3, vps71, set6, ngg1, hta2, snf22, pdp1, prp10, SPOM_SPBC4.02C, tel1, hrp1, nto1, chp1, ark1, ccp1, arp9, nse4, tfg3, spt7, raf2, rec8, paf1, hos2,
mmi1, dep1, hif2, rbx1, dpb4, mis20, tra1, mst1, wpl1, sol1, pdp3, hrk1, shf1, spf1, nse3, sfh1, swc2, clr5, bub1, lsd2, mis17, ago1, swd3, fft3, pcn1,
rhp26, spt20, sgf11, mis18, hhf3, clr4, SPOM_SPAC4H3.06, scm3, nht1, lem2, fta4, iec5, yaf9, mal2, nap1, nse1, aes1, psm3, leo1, mcl1, iec1, hrr1, mrc1, hhf2, hfi1,
naa40, laf2, snt1, act1, smc6, spt2, spt4, nap2, set1, jmj2, sim3, nts1, set2, cnl2, rxt2, ubp8, ino80, rsc1, iec3, arp8, tra2, swd2, swc5, rsc9, eaf7,
epe1, rxt3, rad21, atf1, hap2, pst1, arp6, abo1, gcn5, ssr1, rad25, nur1, ies4, prw1, spt6, clr6, fib1, chz1, pst2, fft1, hrp3, pdp2, ams2, rik1, rsc4,
cti6, arb1, red1, taf12, mcm2, snt2, vid21, taf1, arp5, sim4, phf1, hst4, rpb2, png3, stc1, nhp6, sir2, eaf6, rvb1, arp42, arb2, taf10, dcr1, swr1, pob3,
snf59, rad3, smc5, gar2, ssr4, fta1, tri1, cwf10, swc4, msc1, hta1, ssr2, ssl3, abo2, mis15, jmj3, psm1, laf1, cph2, hht1, sgf73, ies6, mst2, snf30, rmt3,
iss1, tas3, iss10, php3, spt3, sgf29, cid12, bdf2, alp5, nse2, jmj4, set3, taf5, sus1, lsd1, top1, dsh1
